response to antibiotic
Mus musculus, Gene Ontology annotations

Any process that results in a change in state or activity of a cell or an organism (in terms of movement, secretion, enzyme production, gene expression, etc.) as a result of an antibiotic stimulus. An antibiotic is a chemical substance produced by a microorganism which has the capacity to inhibit the growth of or to kill other microorganisms.

Identifier: GO:0046677
Parent terms: is a response to chemical
Child terms with annotated genes: response to trichostatin A (7); response to fungicide (4); cellular response to antibiotic (16); response to actinomycin D (4)
Aspect: biological process
Evidence codes: IDA direct assay; IEA electronic annotation; IMP mutant phenotype; ISO sequence orthology; ISS sequence or structural similarity

Genes annotated directly (17):
- Alpl (alkaline phosphatase, liver/bone/kidney): acts upstream of or within, IDA PMID:2133555
- Ciita (class II transactivator): acts upstream of or within, ISO PMID:16280321
- Cyb5r4 (cytochrome b5 reductase 4): acts upstream of or within, IMP PMID:17343567
- Dusp18 (dual specificity phosphatase 18): acts upstream of or within, ISS PMID:18385140
- Endog (endonuclease G): acts upstream of or within, IMP PMID:14663139
- Ets1 (Ets proto-oncogene 1, transcription factor): involved in, ISO
- Hpse (heparanase): involved in, IDA PMID:31402170
- Hsp90aa1 (heat shock protein 90, alpha (cytosolic), class A member 1): involved in, ISS
- Hyal1 (hyaluronoglucosaminidase 1): involved in, ISS; IEA; ISO
- Id1 (inhibitor of DNA binding 1, HLH protein): acts upstream of or within, IMP PMID:17717145
- Jak1 (Janus kinase 1): acts upstream of or within, ISO PMID:16280321
- Jak2 (Janus kinase 2): acts upstream of or within, ISO PMID:16280321
- Ppp2cb (protein phosphatase 2 (formerly 2A), catalytic subunit, beta isoform): acts upstream of or within, IMP PMID:16717086
- Rsrc1 (arginine/serine-rich coiled-coil 1): acts upstream of or within, IDA PMID:15798186
- Slc1a3 (solute carrier family 1 (glial high affinity glutamate transporter), member 3): acts upstream of or within, IMP PMID:15862894
- Vps54 (VPS54 GARP complex subunit): involved in, IMP PMID:32345721
- Zc3h8 (zinc finger CCCH type containing 8): involved in, ISS; IEA; ISO

Genes annotated directly: involved in, IEA (5):
- Hyal2 (hyaluronoglucosaminidase 2)
- Hyal3 (hyaluronoglucosaminidase 3)
- Mdm2 (MDM2 proto-oncogene)
- Slc29a1 (solute carrier family 29 (nucleoside transporters), member 1)
- Trp53 (transformation related protein 53)

Further genes annotated to more specific terms (19):
Actr3, Cdkn1b, Crip1, Ezh2, Hdac2, Hdac8, Hif1a, Hnf4a, Kat7, Kdm5b, Kdm6b, Mef2c, Mir208b, Pla2g4a, Pla2g4f, Rpl23, Scn3a, Slc9a1, Star
